Compound: WAY-606932
Species: Homo sapiens
Database: Probes & Drugs

Targets (7):
- BLM (BLM RecQ like helicase): biochemical pActivity 4.8
- KDM4E (lysine demethylase 4E): biochemical pActivity 4.4
- SMN1 (survival of motor neuron 1, telomeric): biochemical pActivity 6.75
- DUSP3 (dual specificity phosphatase 3): biochemical pActivity 6.46
- CTDSP1 (CTD small phosphatase 1): biochemical pActivity 5.51
- POLB (DNA polymerase beta): biochemical pActivity 5.85
- PTPN11 (protein tyrosine phosphatase non-receptor type 11): biochemical pActivity 6.13
